Regulator (lncRNA or gene): LINC01611 (long independently transcribed non-coding RNA 1611)
Species: Homo sapiens
Database: LncTarD

Positively regulated targets (1):
- GRIN2A (glutamate ionotropic receptor NMDA type subunit 2A): Prostate cancer, transcriptional regulation, cell proliferation(+);cell invasion(+);cell migration(+); PMID 32216238
